# glutamic acid/glutamate metabolic pathway

Organism: Homo sapiens
Source: Rat Genome Database Pathway Ontology annotations
Evidence codes: EXP inferred from experiment; ISO sequence orthology

Those metabolic reactions involved in the synthesis, utilization and/or degradation glutamic acid/glutamate. Glutamate is the major excitatory neurotransmitter.

Genes annotated directly (1):
- GLUL (glutamate-ammonia ligase): EXP from SMPDB; ISO PMID:28323; ISO PMID:4403443

Genes annotated directly: EXP from SMPDB (22):
PPAT GCLM ABAT NAGK EARS2 ALDH5A1 GPT NADSYN1 GSR GFPT1 GLUD1 QARS1 GCLC CAD GAD1 ALDH4A1 GLS2 GMPS GNPNAT1 CPS1 GSS GOT2

Identifier: PW:0000027
Parent terms: is a excitatory neurotransmitter metabolic pathway; is a hydrophilic amino acid metabolic pathway
